Drugs and their targets in the Therapeutic Target Database (DSigDB)
Organism: Homo sapiens

CHEMBL405681: inhibitor of SRC
RU79073: inhibitor of SRC
Cyasorb UV 1988: inhibitor of SRC
RU85493: inhibitor of SRC
CHEMBL169757: inhibitor of SRC
CHEMBL380706: inhibitor of SRC
RU82209: inhibitor of SRC
oxalic acid: inhibitor of SRC
CHEMBL385112: inhibitor of SRC
CHEMBL218003: inhibitor of SRC
CHEMBL391738: inhibitor of SRC
CHEMBL210794: inhibitor of SRC
CHEMBL207672: inhibitor of SRC
CHEMBL378741: inhibitor of SRC
UNII-3U3L5QR4KV: inhibitor of SRC
herbimycin a: inhibitor of SRC; drug s of SRC
PHENYL(SULFO)ACETIC ACID: inhibitor of SRC
RU81843: inhibitor of SRC
CHEMBL413670: inhibitor of SRC
CHEMBL380091: inhibitor of SRC
CHEMBL380288: inhibitor of SRC
Phenylphosphate: inhibitor of SRC
CHEMBL404595: inhibitor of SRC
PD166285: inhibitor of SRC
4-Chloro-5,7-diphenyl-7H-pyrrolo[2,3-d]pyrimidine: inhibitor of SRC
5,7-Diphenyl-7H-pyrrolo[2,3-d]pyrimidin-4-ol: inhibitor of SRC
N6-BENZYL ADENOSINE-5'-DIPHOSPHATE: inhibitor of SRC
PASBN: inhibitor of SRC
CHEMBL426903: inhibitor of SRC
DB08192: inhibitor of SRC
RU78262: inhibitor of SRC
CHEMBL209221: inhibitor of SRC
CHEMBL414159: inhibitor of SRC
RU84687: inhibitor of SRC
CHEMBL377183: inhibitor of SRC
DPI59: inhibitor of SRC
RU82129: inhibitor of SRC
RU83876: inhibitor of SRC
RU85053: inhibitor of SRC
AGN-PC-00QXQ3: inhibitor of SRC
